# congestive heart failure

Organism: Mus musculus
Source: Alliance of Genome Resources disease annotations
Evidence codes: IEA electronic annotation; TAS traceable author statement

A heart disease that is characterized by any structural or functional cardiac disorder that impairs the ability of the heart to fill with or pump a sufficient amount of blood throughout the body.

Associated genes (245):
- Ampd1: implicated via orthology, IEA based on AMPD1 (Hsa)
- Nos2: marker via orthology, IEA based on Nos2 (Rno)
- Foxc2 (forkhead box C2): marker via orthology, IEA based on FOXC2 (Hsa)
- Htr2a: implicated via orthology, IEA based on Htr2a (Rno)
- Nisch: implicated via orthology, IEA based on NISCH (Hsa)
- Aoc3: marker via orthology, IEA based on AOC3 (Hsa)
- Dmd: implicated via orthology, IEA based on Dmd (Rno)
- Ngfr: marker via orthology, IEA based on Ngfr (Rno)
- Bcl2: marker via orthology, IEA based on Bcl2 (Rno)
- Postn: implicated via orthology, IEA based on Postn (Rno) | marker via orthology, IEA based on POSTN (Hsa)
- Nfe2l2 (nuclear factor, erythroid derived 2, like 2): marker via orthology, IEA based on Nfe2l2 (Rno)
- Adrb1: implicated via orthology, IEA based on ADRB1 (Hsa), Adrb1 (Rno)
- Ucp3: marker via orthology, IEA based on Ucp3 (Rno)
- Nr3c1: implicated via orthology, IEA based on Nr3c1 (Rno)
- Calr (calreticulin): implicated, TAS (Tg(CAG-Calr)#Mlk) PMID:27441395
- Pdyn: marker via orthology, IEA based on Pdyn (Rno)
- Adam17 (a disintegrin and metallopeptidase domain 17): marker via orthology, IEA based on Adam17 (Rno)
- Kcne1 (potassium voltage-gated channel, Isk-related subfamily, member 1): marker via orthology, IEA based on KCNE1 (Hsa), Kcne1 (Rno)
- Chrm4: marker via orthology, IEA based on Chrm4 (Rno)
- Bax: marker via orthology, IEA based on Bax (Rno)
- Apoe (apolipoprotein E): implicated via orthology, IEA based on APOE (Hsa)
- Agxt2: implicated via orthology, IEA based on AGXT2 (Hsa)
- Cd40lg: marker via orthology, IEA based on CD40LG (Hsa)
- Mtpn: implicated, TAS (Tg(Myh6-Mtpn)4Ssen) PMID:14970239
- Npy: marker via orthology, IEA based on Npy (Rno)
- Ankrd23: marker via orthology, IEA based on ANKRD23 (Hsa)
- Nos1ap: marker via orthology, IEA based on Nos1ap (Rno)
- Lif: marker via orthology, IEA based on Lif (Rno)
- Erbb4: marker via orthology, IEA based on Erbb4 (Rno)
- Ren2 (renin 2 tandem duplication of Ren1): marker via orthology, IEA based on REN (Hsa)
- Prkaca: implicated via orthology, IEA based on PRKACA (Hsa)
- Rnls: marker via orthology, IEA based on Rnls (Rno)
- Myod1: implicated via orthology, IEA based on Myod1 (Rno)
- Il6ra (interleukin 6 receptor, alpha): marker via orthology, IEA based on Il6r (Rno)
- Ncam1: marker via orthology, IEA based on Ncam1 (Rno)
- Timp1: marker via orthology, IEA based on Timp1 (Rno)
- Nppa: marker via orthology, IEA based on NPPA (Hsa) | implicated via orthology, IEA based on Nppa (Rno)
- Foxp1: marker via orthology, IEA based on FOXP1 (Hsa)
- Birc5: marker via orthology, IEA based on Birc5 (Rno)
- Srsf2: implicated via orthology, IEA based on SRSF2 (Hsa)
- Mmp14: marker via orthology, IEA based on Mmp14 (Rno)
- Ager: marker via orthology, IEA based on AGER (Hsa)
- Igf1: marker via orthology, IEA based on Igf1 (Rno)
- Dynll1: marker via orthology, IEA based on Dynll1 (Rno)
- Cbl: marker via orthology, IEA based on CBL (Hsa) | implicated via orthology, IEA based on CBL (Hsa)
- Ptgis: implicated via orthology, IEA based on Ptgis (Rno)
- Hamp: marker via orthology, IEA based on HAMP (Hsa)
- Agtr1a: implicated via orthology, IEA based on Agtr1a (Rno)
- Csl: implicated via orthology, IEA based on Cs (Rno)
- Cyp4f37: marker via orthology, IEA based on Cyp4f5 (Rno)
- Mmp13: marker via orthology, IEA based on Mmp13 (Rno)
- Adora1 (adenosine A1 receptor): implicated via orthology, IEA based on ADORA1 (Hsa)
- Ntm: marker via orthology, IEA based on NTM (Hsa)
- Ep300: implicated via orthology, IEA based on EP300 (Hsa)
- Mmp1a: implicated via orthology, IEA based on MMP1 (Hsa), Mmp1 (Rno)
- Med1: implicated, TAS (Med1<tm2Jkr>) PMID:27548259
- Sox2ot: marker via orthology, IEA based on SOX2-OT (Hsa)
- Mylk: marker via orthology, IEA based on MYLK (Hsa)
- Ccl2: marker via orthology, IEA based on Ccl2 (Rno)
- Nptxr: marker via orthology, IEA based on Nptxr (Rno)
- Gnaq (guanine nucleotide binding protein, alpha q polypeptide): implicated, TAS (Tg(Myh6-Gnaq)40Gwd) PMID:9223325; TAS (Tg(Myh6-Gnaq*Q209L/Esr1*)7Rzl) PMID:16210321 | implicated via orthology, IEA based on GNAQ (Hsa)
- Grk1: implicated via orthology, IEA based on Grk1 (Rno)
- Ace: implicated via orthology, IEA based on Ace (Rno)
- Ppp2ca: marker via orthology, IEA based on PPP2CA (Hsa)
- Mdh2: implicated via orthology, IEA based on Mdh2 (Rno)
- Mstn: marker via orthology, IEA based on Mstn (Rno)
- Timp4: marker via orthology, IEA based on Timp4 (Rno)
- Adra2c: implicated via orthology, IEA based on ADRA2C (Hsa)
- Ddr1: marker via orthology, IEA based on Ddr1 (Rno)
- Casq2 (calsequestrin 2): marker via orthology, IEA based on Casq2 (Rno)
- Grk2: marker via orthology, IEA based on GRK2 (Hsa), Grk2 (Rno)
- Grp: marker via orthology, IEA based on GRP (Hsa)
- Gch1: marker via orthology, IEA based on Gch1 (Rno)
- Fxyd1: marker via orthology, IEA based on Fxyd1 (Rno)
- Retn: marker via orthology, IEA based on RETN (Hsa)
- Srf: marker via orthology, IEA based on SRF (Hsa)
- Ezh2: implicated via orthology, IEA based on EZH2 (Hsa)
- Pld2: marker via orthology, IEA based on Pld2 (Rno)
- Fas: marker via orthology, IEA based on FAS (Hsa), Fas (Rno)
- Ucp2: marker via orthology, IEA based on Ucp2 (Rno)
- Foxp4: marker via orthology, IEA based on FOXP4 (Hsa)
- Myocd: marker via orthology, IEA based on MYOCD (Hsa) | implicated via orthology, IEA based on Myocd (Rno)
- Mmp3: marker via orthology, IEA based on MMP3 (Hsa)
- Opa1: marker via orthology, IEA based on OPA1 (Hsa), Opa1 (Rno)
- Lgals3: marker via orthology, IEA based on Lgals3 (Rno)
- Lepr: implicated via orthology, IEA based on Lepr (Rno)
- Ryr2: implicated via orthology, IEA based on Ryr2 (Rno)
- Cflar (CASP8 and FADD-like apoptosis regulator): marker via orthology, IEA based on CFLAR (Hsa)
- Timp2: marker via orthology, IEA based on Timp2 (Rno)
- Fkbp1b: marker via orthology, IEA based on Fkbp1b (Rno)
- Gp6: marker via orthology, IEA based on GP6 (Hsa)
- Uts2: marker via orthology, IEA based on UTS2 (Hsa)
- Cat (catalase): marker via orthology, IEA based on CAT (Hsa)
- Scn8a: marker via orthology, IEA based on Scn8a (Rno)
- Cx3cr1: marker via orthology, IEA based on Cx3cr1 (Rno)
- Adm: implicated via orthology, IEA based on Adm (Rno)
- Pgf: implicated via orthology, IEA based on Pgf (Rno)
- Hoxa11os: marker via orthology, IEA based on HOXA11-AS (Hsa)
- Casp3: marker via orthology, IEA based on Casp3 (Rno)
- Dio3: marker via orthology, IEA based on Dio3 (Rno)
- Chi3l1: marker via orthology, IEA based on CHI3L1 (Hsa)
- Hif1a: marker via orthology, IEA based on Hif1a (Rno)
- Nme2: marker via orthology, IEA based on NME2 (Hsa)
- Inhba: marker via orthology, IEA based on Inhba (Rno); IEA based on INHBA (Hsa)
- Sra1: marker via orthology, IEA based on SRA1 (Hsa)
- Atp2a2 (ATPase, Ca++ transporting, cardiac muscle, slow twitch 2): implicated via orthology, IEA based on Atp2a2 (Rno)
- Sox2 (SRY (sex determining region Y)-box 2): implicated via orthology, IEA based on Sox2 (Rno)
- Cacna1c: implicated via orthology, IEA based on CACNA1C (Hsa)
- Htr2b: marker via orthology, IEA based on Htr2b (Rno)
- Sri: marker via orthology, IEA based on Sri (Rno)
- Ren1: marker via orthology, IEA based on REN (Hsa)
- Acan: marker via orthology, IEA based on Acan (Rno)
- Kcnk2 (potassium channel, subfamily K, member 2): marker via orthology, IEA based on Kcnk2 (Rno)
- Prkca: marker via orthology, IEA based on Prkca (Rno)
- Hamp2: marker via orthology, IEA based on HAMP (Hsa)
- Plcd1: implicated via orthology, IEA based on Plcd1 (Rno)
- Timd6: marker via orthology, IEA based on HAVCR1 (Hsa)
- Casp1: marker via orthology, IEA based on CASP1 (Hsa)
- Rbp4 (retinol binding protein 4, plasma): marker via orthology, IEA based on RBP4 (Hsa)
- Scnn1b: marker via orthology, IEA based on Scnn1b (Rno)
- Pla2g7: marker via orthology, IEA based on PLA2G7 (Hsa)
- Sirt3: marker via orthology, IEA based on Sirt3 (Rno)
- Mme: marker via orthology, IEA based on Mme (Rno)
- Erbb2: marker via orthology, IEA based on Erbb2 (Rno)
- Ryr1: implicated via orthology, IEA based on RYR1 (Hsa)
- Rpph1: marker via orthology, IEA based on RPPH1 (Hsa)
- Cs (citrate synthase): implicated via orthology, IEA based on Cs (Rno)
- Th (tyrosine hydroxylase): marker via orthology, IEA based on Th (Rno)
- Ogt: marker via orthology, IEA based on Ogt (Rno)
- Rrad: marker via orthology, IEA based on RRAD (Hsa)
- Hsf1: marker via orthology, IEA based on Hsf1 (Rno)
- Tnfrsf11b: marker via orthology, IEA based on Tnfrsf11b (Rno)
- Agt: marker via orthology, IEA based on AGT (Hsa); IEA based on Agt (Rno) | implicated via orthology, IEA based on AGT (Hsa)
- Eng: marker via orthology, IEA based on Eng (Rno)
- Endog: marker via orthology, IEA based on Endog (Rno)
- Mmp9: marker via orthology, IEA based on MMP9 (Hsa), Mmp9 (Rno) | implicated via orthology, IEA based on Mmp9 (Rno)
- Prkar2a (protein kinase, cAMP dependent regulatory, type II alpha): implicated via orthology, IEA based on PRKAR2A (Hsa)
- Yy1: implicated via orthology, IEA based on YY1 (Hsa)
- Mir210: marker via orthology, IEA based on MIR210 (Hsa)
- Dnmt1 (DNA methyltransferase 1): marker via orthology, IEA based on Dnmt1 (Rno)
- Becn1: marker via orthology, IEA based on Becn1 (Rno)
- Prkcb: marker via orthology, IEA based on Prkcb (Rno)
- Ltbp2: marker via orthology, IEA based on LTBP2 (Hsa), Ltbp2 (Rno)
- Rbm10: marker via orthology, IEA based on Rbm10 (Rno)
- Fads1: marker via orthology, IEA based on Fads1 (Rno)
- Pln: implicated via orthology, IEA based on Pln (Rno)
- Esrra: marker via orthology, IEA based on ESRRA (Hsa)
- Apln: implicated via orthology, IEA based on Apln (Rno) | marker via orthology, IEA based on APLN (Hsa), Apln (Rno)
- Scnn1g: marker via orthology, IEA based on Scnn1g (Rno)
- Ucn (urocortin): marker via orthology, IEA based on UCN (Hsa)
- Nos1: marker via orthology, IEA based on Nos1 (Rno)
- Slc8a1: marker via orthology, IEA based on Slc8a1 (Rno)
- Mmp2: marker via orthology, IEA based on MMP2 (Hsa), Mmp2 (Rno); IEA based on MMP2 (Hsa)
- Hotair: marker via orthology, IEA based on HOTAIR (Hsa)
- Grk5: marker via orthology, IEA based on GRK5 (Hsa)
- Chek2 (checkpoint kinase 2): marker via orthology, IEA based on CHEK2 (Hsa)
- Tomm70a: implicated via orthology, IEA based on Tomm70 (Rno) | marker via orthology, IEA based on TOMM70 (Hsa)
- Irx1: implicated via orthology, IEA based on Irx1 (Rno)
- Rapgef3: marker via orthology, IEA based on RAPGEF3 (Hsa)
- Ccn1: marker via orthology, IEA based on CCN1 (Hsa)
- Mmp1b: implicated via orthology, IEA based on MMP1 (Hsa)
- Bnip3: implicated via orthology, IEA based on Bnip3 (Rno)
- H19: marker via orthology, IEA based on H19 (Hsa)
- Ppp1cc: marker via orthology, IEA based on Ppp1cc (Rno)
- Mtor (mechanistic target of rapamycin kinase): marker via orthology, IEA based on MTOR (Hsa)
- Fasl: marker via orthology, IEA based on Faslg (Rno)
- Corin: marker via orthology, IEA based on Corin (Rno)
- Foxc1 (forkhead box C1): marker via orthology, IEA based on FOXC1 (Hsa)
- Arrb1: implicated via orthology, IEA based on Arrb1 (Rno)
- Adrb2: implicated via orthology, IEA based on Adrb2 (Rno)
- Ece1: marker via orthology, IEA based on ECE1 (Hsa), Ece1 (Rno) | implicated via orthology, IEA based on Ece1 (Rno)
- Agtr2: marker via orthology, IEA based on Agtr2 (Rno)
- Epo: implicated via orthology, IEA based on EPO (Hsa)
- Alox12: marker via orthology, IEA based on Alox12 (Rno)
- Rac1: implicated via orthology, IEA based on Rac1 (Rno)
- Hbegf (heparin-binding EGF-like growth factor): implicated via orthology, IEA based on HBEGF (Hsa)
- Slc22a5: marker via orthology, IEA based on Slc22a5 (Rno)
- Timd2: marker via orthology, IEA based on HAVCR1 (Hsa)
- Cst3: marker via orthology, IEA based on CST3 (Hsa)
- Cdk9: marker via orthology, IEA based on CDK9 (Hsa)
- Ace2: implicated, TAS (Ace2<tm1Pngr>) PMID:17499227 | marker via orthology, IEA based on ACE2 (Hsa)
- Slc6a4: implicated via orthology, IEA based on SLC6A4 (Hsa)
- Gatm: marker via orthology, IEA based on GATM (Hsa)
- Il6 (interleukin 6): marker via orthology, IEA based on Il6 (Rno)
- Cyp11b2: marker via orthology, IEA based on Cyp11b2 (Rno)
- Pth: marker via orthology, IEA based on PTH (Hsa)
- Fads2: marker via orthology, IEA based on Fads2 (Rno)
- Sod2: implicated, TAS (Sod2<tm1Shs>) PMID:16959785; TAS (Sod2<tm1Shs>) PMID:21195081
- Myh7: marker via orthology, IEA based on Myh7 (Rno)
- Camk2d: implicated, TAS (Tg(Myh6-Camk2d_ic)MJhb) PMID:12676814; TAS (Tg(Myh6-Camk2d_ic)LJhb) PMID:12676814; TAS (Tg(Myh6-Camk2d_ic)#Jhb) PMID:17124532 | implicated via orthology, IEA based on Camk2d (Rno)
- Slc2a4: marker via orthology, IEA based on SLC2A4 (Hsa)
- Dyrk1a: implicated via orthology, IEA based on Dyrk1a (Rno)
- Mir143: marker via orthology, IEA based on MIR143 (Hsa)
- Ntrk2: marker via orthology, IEA based on Ntrk2 (Rno)
- Edn1: marker via orthology, IEA based on EDN1 (Hsa); IEA based on Edn1 (Rno) | implicated via orthology, IEA based on EDN1 (Hsa)
- Mmp8: marker via orthology, IEA based on Mmp8 (Rno)
- Foxo1: marker via orthology, IEA based on FOXO1 (Hsa)
- Ppargc1a: implicated, TAS (Tg(tetO-Ppargc1a)1Dpk) PMID:14726475 | marker via orthology, IEA based on Ppargc1a (Rno)
- Alox15: marker via orthology, IEA based on Alox15 (Rno)
- Eya4: implicated via orthology, IEA based on EYA4 (Hsa)
- Csrp3: implicated, TAS (Csrp3<tm1Crni>) PMID:11087268
- Slc22a21: marker via orthology, IEA based on Slc22a5 (Rno)
- Apoa1: marker via orthology, IEA based on APOA1 (Hsa)
- Nos3: marker via orthology, IEA based on Nos3 (Rno)
- Hp: marker via orthology, IEA based on Hp (Rno)
- Selp: marker via orthology, IEA based on Selp (Rno)
- Adrb3: marker via orthology, IEA based on ADRB3 (Hsa), Adrb3 (Rno)
- Il10: marker via orthology, IEA based on Il10 (Rno)
- Fto: marker via orthology, IEA based on FTO (Hsa)
- Nppb: marker via orthology, IEA based on NPPB (Hsa), Nppb (Rno); IEA based on NPPB (Hsa)
- Chrna4: marker via orthology, IEA based on Chrna4 (Rno)
- Cyp1a2: marker via orthology, IEA based on Cyp1a2 (Rno)
- Mir423: marker via orthology, IEA based on MIR423 (Hsa)
- Parp1: implicated via orthology, IEA based on Parp1 (Rno)
- Ccr2 (C-C motif chemokine receptor 2): implicated via orthology, IEA based on CCR2 (Hsa)
- Havcr1: marker via orthology, IEA based on HAVCR1 (Hsa); IEA based on Havcr1 (Rno)
- Cxcr4: implicated, TAS (Cxcr4<tm2Yzo>) PMID:31071921
- Pde9a: marker via orthology, IEA based on PDE9A (Hsa) | implicated via orthology, IEA based on Pde9a (Rno)
- Hmox1: implicated via orthology, IEA based on Hmox1 (Rno)
- Cxcl1: marker via orthology, IEA based on Cxcl1 (Rno)
- Ramp2 (receptor (calcitonin) activity modifying protein 2): marker via orthology, IEA based on Ramp2 (Rno)
- Tnf (tumor necrosis factor): implicated, TAS (Tg(Myh6-Tnf)2Brgi) PMID:9577949; TAS (Tg(Myh6-Tnf)1Brgi) PMID:9577949 | implicated via orthology, IEA based on Tnf (Rno) | marker via orthology, IEA based on TNF (Hsa)
- Fth1 (ferritin heavy polypeptide 1): marker via orthology, IEA based on Fth1 (Rno)
- Fos: marker via orthology, IEA based on Fos (Rno)
- Hmgb1: marker via orthology, IEA based on HMGB1 (Hsa) | implicated via orthology, IEA based on Hmgb1 (Rno)
- Timd5: marker via orthology, IEA based on HAVCR1 (Hsa)
- Myh6: marker via orthology, IEA based on MYH6 (Hsa), Myh6 (Rno)
- Casp12 (caspase 12): marker via orthology, IEA based on Casp12 (Rno)
- Slc9a1: implicated via orthology, IEA based on SLC9A1 (Hsa)
- Oprk1: marker via orthology, IEA based on Oprk1 (Rno)
- Gnb1: implicated via orthology, IEA based on GNB1 (Hsa)
- Phf6: implicated via orthology, IEA based on PHF6 (Hsa)
- Tnfrsf1b: implicated via orthology, IEA based on TNFRSF1B (Hsa)
- Scn5a: marker via orthology, IEA based on Scn5a (Rno)
- Fosl1: marker via orthology, IEA based on Fosl1 (Rno)
- Alb: marker via orthology, IEA based on ALB (Hsa)
- Smc1a: implicated via orthology, IEA based on SMC1A (Hsa)
- Grk3: marker via orthology, IEA based on GRK3 (Hsa)
- Creb1: implicated via orthology, IEA based on Creb1 (Rno)
- Il17a: implicated via orthology, IEA based on Il17a (Rno)
- Mas1 (MAS1 proto-oncogene, G protein-coupled receptor): marker via orthology, IEA based on Mas1 (Rno)
- Cyp4f16: marker via orthology, IEA based on Cyp4f5 (Rno)
- Adipoq: marker via orthology, IEA based on ADIPOQ (Hsa)
- Ucn2: marker via orthology, IEA based on UCN2 (Hsa)
- P2rx4: marker via orthology, IEA based on P2rx4 (Rno)

Further genes annotated to more specific terms (40):
Abcc8, Acsl3, Adora2a, Adra2b, Ank2, Apob, Atg7, Atp13a3, Bmpr2, Capns1, Cav1, Ccl5, Ckb, Ckm, Cx3cl1, F2, Fbxo32, Fgfr2, Hspa1a, Id1, Il18, Il27, Itgb3, Itpr1, Kcnk3,
Kng1, Kng2, Mfn1, Mfn2, Mir23a, Nnmt, Ppa2, Pparg, Slc9a3, Smad9, Sox17, Tnfsf4, Trim63, Trpm4, Vip

Identifier: DOID:6000
Synonyms: Cardiac Failure; CHF; congestive cardiac failure; congestive heart disease; Heart Decompensation; Heart Failure
Parent terms: is a heart disease
Child terms with annotated genes: cardiac arrest (18); Cor pulmonale (26); Ventricular Dysfunction (13); systolic heart failure (2); diastolic heart failure (2)
